Relations of Homo sapiens BNC1 in curated interaction databases, through Pathway Commons

BNC1 interacts with BBC3 (BIND) [PMID 15694340]; BID (BIND) [PMID 15694340]; BIK (BIND) [PMID 15694340]; HBB (BioGRID) [PMID 33961781]; HNF4A (BIND) [PMID 14988562]; HRK (BIND) [PMID 15694340]; IL17A (IntAct) [PMID 33179750]; MAPT (IntAct) [PMID 35063084]; NCL (IntAct/BioGRID) [PMID 30021884]; PICK1 (BioGRID) [PMID 11802773]; POTEF (BioGRID) [PMID 33961781]; TNFSF4 (IntAct) [PMID 33179750]; TRIM14 (BioGRID) [PMID 33961781]; XCL1 (IntAct) [PMID 33179750].